# cholesterol biosynthetic process

Organism: Drosophila melanogaster
Source: Gene Ontology annotations
Aspect: biological process
Evidence codes: IBA biological aspect of ancestor; IEA electronic annotation; ISS sequence or structural similarity

The chemical reactions and pathways resulting in the formation of cholesterol, cholest-5-en-3 beta-ol, the principal sterol of vertebrates and the precursor of many steroids, including bile acids and steroid hormones.

Genes annotated directly (3):
- Mvd (Mevalonate diphosphate decarboxylase): involved in, IEA
- Mvk (Mevalonate kinase): involved in, IBA
- Pmvk (Phosphomevalonate kinase): involved in, IEA; ISS; IBA

Identifier: GO:0006695
Synonyms: cholesterol anabolism; cholesterol biosynthesis; cholesterol formation; cholesterol synthesis
Parent terms: is a cholesterol metabolic process; is a sterol biosynthetic process; is a secondary alcohol biosynthetic process
